Gene list: heme metabolic process
Species: Homo sapiens
Database: Harmonizome dataset GO Biological Process Annotations 2025
Description: The chemical reactions and pathways involving heme, any compound of iron complexed in a porphyrin (tetrapyrrole) ring. (Gene Ontology, GO_0042168)
Link: http://amigo.geneontology.org/amigo/term/GO:0042168
Set type: biological process
Association: gene-biological process associations from curated gene annotations
Measurement: association by literature curation

Genes (34):
- ABCB10 (ATP binding cassette subfamily B member 10)
- ABCB6 (ATP binding cassette subfamily B member 6 (LAN blood group))
- ABCC1 (ATP binding cassette subfamily C member 1 (ABCC1 blood group))
- ABCC2 (ATP binding cassette subfamily C member 2)
- ALAD (aminolevulinate dehydratase)
- ALAS1 (5'-aminolevulinate synthase 1)
- ALAS2 (5'-aminolevulinate synthase 2)
- AMBP (alpha-1-microglobulin/bikunin precursor)
- ATP5IF1 (ATP synthase inhibitory factor subunit 1)
- BDH2 (3-hydroxybutyrate dehydrogenase 2)
- BLVRA (biliverdin reductase A)
- BLVRB (biliverdin reductase B)
- COX10 (cytochrome c oxidase assembly factor heme A:farnesyltransferase COX10)
- COX15 (cytochrome c oxidase assembly factor COX15)
- CPOX (coproporphyrinogen oxidase)
- FECH (ferrochelatase)
- FLVCR1 (FLVCR choline and heme transporter 1)
- FXN (frataxin)
- HMBS (hydroxymethylbilane synthase)
- HMOX1 (heme oxygenase 1)
- HMOX2 (heme oxygenase 2)
- HPX (hemopexin)
- NFE2L1 (NFE2 like bZIP transcription factor 1)
- PGRMC1 (progesterone receptor membrane component 1)
- PPOX (protoporphyrinogen oxidase)
- SLC25A38 (solute carrier family 25 member 38)
- SLC46A1 (solute carrier family 46 member 1)
- SLCO1B1 (solute carrier organic anion transporter family member 1B1)
- SLCO1B3 (solute carrier organic anion transporter family member 1B3)
- SLCO2B1 (solute carrier organic anion transporter family member 2B1)
- TSPO (translocator protein)
- UGT1A4 (UDP glucuronosyltransferase family 1 member A4)
- UROD (uroporphyrinogen decarboxylase)
- UROS (uroporphyrinogen III synthase)
